Organism: Homo sapiens
Source: GTRD 20.06
Method: at least one ChIP-seq meta-cluster of the factor in the promoter, -1000 to +100 bp from the transcription start site

Bound genes (35):
SLC41A2, PPP1R12B, NXPE1, LMO7, PDE4D, GCNT3, CENPF, ARHGEF38, CLOCK, AC003991.1, SNORD45B, MLLT3, APC, KLF5, REXO2, DUT, PPWD1, ZFAND6, LSM5, RNA5SP195, ENSG00000259498, MCCC2, HIKESHI, VPS50, MALAT1,
SNORA73B, RBM33-DT, NEDD4, ENSG00000179362, DTWD1, DNAJC21, NR5A2, ENSG00000250522, FAM151B-DT, MEF2C

Factor: ALX4 (ALX homeobox 4)
